Organism: Homo sapiens
Source: Harmonizome dataset GO Biological Process Annotations 2015
Set type: biological process

Genes (7):
TOP1, DPPA3, PIK3CB, TOP2A, ERCC2, CUL3, AATF

Set: embryonic cleavage
The first few specialized divisions of an activated animal egg. (Gene Ontology, GO_0040016)
Link: http://amigo.geneontology.org/amigo/term/GO:0040016
